Mapk11 (mitogen-activated protein kinase 11)
Mus musculus, RegNetwork

Targets (9):
- Il12a (interleukin 12a)
- Il1b (interleukin 1 beta)
- Il1a (interleukin 1 alpha)
- Il6 (interleukin 6)
- Tnf (tumor necrosis factor)
- Il18 (interleukin 18)
- Nos2 (nitric oxide synthase 2, inducible)
- Il23a (interleukin 23, alpha subunit p19)
- Il12b (interleukin 12b)
